SMAD4 (SMAD family member 4) (part 1 of 6)
Homo sapiens, GTRD 20.06

Method: at least one ChIP-seq meta-cluster of the factor in the promoter, -1000 to +100 bp from the transcription start site

Bound genes (17223):
IGLV8-61 STK25 PPP1R26 ALKBH3-AS1 CDC34 HNRNPA3P15 LIME1 KRT16 MPST KCNJ2-AS1 ENSG00000272562 FGFR1OP2 ACCS GFOD3P BICRA-AS2 DAAM1 ZNF16 TMEM171 NQO1 MAPK12 ENSG00000233797 STKLD1 PRMT5 DYNC2LI1 GLB1
SUOX RNF4 NAB1 ATP6V0D1-DT TRIM44 PCLAF ENSG00000253695 C8orf44 SPR CEP152 BHLHE40 STRADA ETV2 PLEKHM3 TYSND1 P2RX6 USP2-AS1 BRF2 ENSG00000261574 NFKB2 ABHD2 ADORA2A MTRR HIGD2B PLEKHB1
CLDND2 AC073263.2 CFL1 ENSG00000262660 KIAA1614-AS1 EPOR AL023803.3 PAFAH1B1 RHOF METRNL CCDC88C EMX2 TADA1 THUMPD3 JAGN1 ENSG00000279546 BRWD1 GOLGA2 OAT ARMC3 ENSG00000265799 NEK3 H2AC11 SMAD7 GRAP2
NDUFA2 NUPR1 RRP15 TPCN2 BYSL LOC101928525 DDX3Y DONSON ENSG00000272772 C2 LOC105376060 HKDC1 AC013731.1 NEIL3 PRR5-ARHGAP8 SLC35B2 PLXNB1 TRMO GREB1 PLA2G12A PIP5KL1 ENSG00000268510 VPS18 VARS2 AC021491.1
AL161668.4 AC004069.1 MIR885 CT75 SLC25A16 ENSG00000259424 ZKSCAN1 ADGRL1-AS1 SERPINA6 LINC02525 KIF1B NRG2 EEF1AKMT2 RASA3 ZXDC KLC4 ECH1 CARD10 ACSS1 ARIH2 MICOS13 ADRA1B AREG HEG1 RPL30P9
DSG1-AS1 ATAD1 SEPHS1P6 SNF8 CYP27A1 PARL AP1B1 LOXL1-AS1 HPCA BIN3 PIGZ MIR4276 ZNF202 PBX3 ENSG00000283411 AHDC1 EXD2 CCDC24 SLC51B ATP10A ZNF480 RPS6KA1 AC008608.2 SUV39H2 PPM1K-DT
HSPA2-AS1 DCXR-DT ZNF436 NOS2 MAGI2 LMLN AKT2 SPRY1 RUNX1T1 CRELD2 TSPAN10 ENSG00000259088 TMUB2 TAF15 SLC5A3 AL157400.5 TRAPPC6B AC012676.3 ITGA11 FBXO36 UBE2M ENSG00000254779 AC007029.1 GARRE1 ENTPD8
NUF2 KIF9 SRRM2-AS1 LOC102724220 SMPD4 DNPEP-AS1 ADAT2 AC090539.1 ARMH4 TUBGCP3 PMS1 GALNT12 HBP1 PDGFA HSPE1 SNAI3-AS1 UFSP1 PGBD1 ENSG00000264545 SLC12A2-DT KLK6 MSL2 CCDC146 NOTCH2 RAB7A
IL13RA1 RFXAP LDAF1 USP45 STON2 LINC01589 CCDC122 ENSG00000276738 PSENEN NR0B2 DDB2 DRC4 RPL23AP43 AC103843.1 AGL SLC36A1 TECPR1 AUNIP BST2 SNHG17 GRIK3 LTBR ZC3H7B THAP1 FAM167A
VDR SLC30A5 SINHCAF AL499627.1 C1orf122 ZNF322 DOCK10 SLC25A30 NHS MALAT1 UBN2 DDX46 MPDU1-AS1 ZNF614 AC092941.2 GALNT2 YARS2 POM121 SSPN-AS1 ZNF778 UNC13B RNVU1-4 SLC7A2 LINC01162 LTV1
RALGPS1 RAB13 CTDSPL HSF4 MIR641 RNU5B-1 PROCA1 ENSG00000230183 HEBP2 KCNF1 ZNF697 YIF1B SRBD1 SETD2 PPP2R1B PLS3 UBAC2 BTK DEPDC5 ARHGEF39 HOXC9 AC106053.1 TMEM65 STAG3L3 ADGRA2
LCOR KIAA2013 AL645608.8 MIEF2 H2BC9 MAGI1-IT1 TTR ZRANB2 ENSG00000253196 CHODL TMCC1 ACER2 POLR2L RALGAPA2 PIGP AK5 PRKAR2A-AS1 PRR18 PPP2R5B TOR1AIP2 CROT ENSG00000280893 ZNF592 ENSG00000271049 RNU6-1160P
MTND5P11 MGST3 SPAG5 AL365356.4 SLC7A6 TEP1 ZNF473 GHET1 ENSG00000237436 FKBP7 MTND6P6 GALK2 ANKRD28 ENSG00000270177 SNORC SHLD2 MRPL33 ZNF713 PAX2 OTUD3 AP001007.3 PDE8A LINC00240 LINC02684 RNVU1-19
KDM5D NKAP ENSG00000242797 CEP44 FOXO1 PPP4R3B MRM1 CACNA1D SLC51A UGT2B10 SUCLA2-AS1 HOXA2 ENSG00000257157 PDYN-AS1 ENSG00000251604 HNRNPA3 RBMS3-AS3 DENND2C UBE2F-SCLY MIR1289-1 SYNM HMGCR MTMR3 ENSG00000204872 SLC7A6OS
ENSG00000253395 CCDC106 ANKUB1 KIF21B NDUFS1 ENSG00000258665 WDHD1 AC005921.2 SEMA3G ENSG00000260174 UBE2V1P4 CISD3 PMPCB ENSG00000279877 MAP3K3 DCTN4 DNMBP AC079174.1 AKTIP HEMK2 PDIA6 BIK ENSG00000224079 SLC33A2 SMPD3
CCDC134 SF3A3 GHRHR AC087854.1 ENSG00000266473 SLC67A2 MMAB CAST GTSE1 SRP9 ENSG00000249679 MCTS2 POC5 LYNX1 ENSG00000254789 GGCX LARGE1 AC097532.2 LRRTM3 SYNDIG1L CAAP1 SH3BP4 PRDM10 COPB2-DT AC023790.2
ABRAXAS1 DUSP16 ORMDL2 C1GALT1 UBE2E1 SIRT1 LINC01376 UTP11 RBM22 ENSG00000275201 CARD19 SLC2A9-AS1 EIF2B5 GRASLND POU6F2-AS1 AP003174.2 ZHX2 CLTCL1 SLCO2B1 S100A16 GPR17 AIFM3 RMDN1 ENSG00000283321 ZNF503-AS1
SVIP FMO5 PLA2G6 SMAD1 CHAMP1 CYB5R3 SNTA1 AC073657.1 COASY ENSG00000226944 AC114489.1 ADGRG1 LINC02356 TMEM132A KDM5B GCNT1 CD63-AS1 ZNF527 AC145285.3 RNU6-53P ATG14 CITED4 KPNA7 PSMF1 HMGCS2
POLR1B SLAIN2 ENSG00000266202 EMSY CXXC4 NEURL1B HESX1 AL513324.1 RGS7 SSTR5-AS1 ENSG00000283084 PEX7 AC243547.2 UBXN1 BPGM EPC1 BCAS4 ATG4A LINC02652 LIM2 PPP1CB INPP4B FAT3 MELTF ATAD3C
RPL29 MPC2 GDF5 SPG21 STX18 NR1H3 EPN2 CSNK1G3 GPR27 MIR4673 MRPL41 CCDC187 SPINK1 ZNF114 SH2B1 PABPN1 LINC01348 AC027277.2 ADPRHL1 AGPS-DT CFAP97P1 MIR4531 AL160408.4 CARF TGFA
TSGA10IP ESCO2 AC011586.1 LOC124900372 RNF145 AP000879.1 SLC38A2-AS1 NHSL3 WSB1 ZMYND12 CAMK1G CACNA1H KLF5 SPSB1 PARD6B KLHL22 ENSG00000259270 ZNF695 NLGN1 FAM117A LINC01703 LEFTY2 RUNDC3A ENSG00000258052 ENSG00000272192
ZBTB16 PRMT9 ST18 MAN2A1 ENSG00000277718 LOC105370061 SPAG7 ATG4D AC100835.1 GCH1 SFN FAAP20 CPNE3 CXCL8 SGTA NPHP3 CTCF SETDB1 SGPL1 PROS1 APH1B KANSL1L AC136475.5 ENSG00000257512 AC105429.1
OSTN PET117 PINK1 CPEB2 ENSG00000251396 DIO3OS TRDMT1 OSBPL8 ENSG00000273432 GSK3B CTNNB1 SKIDA1 ARX TMEM35B APOBEC3G RPL22L1 TM7SF2 ACKR3 LINC01322 KIF3A WWC1 GPN2 ZNF675 Z82214.1 SMPDL3B
ZNF839 SEPHS2 ENSG00000275157 SLC12A4 CBX6 RASSF2 HLTF-AS1 SON OR2AK2 ANO3 STK38L JMJD4 AC107294.1 DNASE1L1 FXYD2 PPM1J NARS2 KLHDC3 RUBCN INSM2 NSL1 NDUFA6-DT POLR3F THRAP3 RNASEH2C
CENPW PTCD2 NUP93 WT1-AS MARCHF10-AS1 STRN PTPN2 LINC01513 ENSG00000250115 XRCC5 SLC16A5 CDK1 GGACT ENSG00000279446 MIR7157 KLHDC4 TSPOAP1 INPP5B DENND2A CPS1 SLC4A8 AC087392.5 PEPD ARMCX5 CHRNA1
TMEM11-DT CLK2 PLGRKT ALDH1L2 AP001062.2 DUSP1 PCDH15 ENSG00000228782 LINC02739 MISP3 MBD1 SLC16A3 THEM6 ENSG00000225386 SRSF7 STK4-DT GLYR1 WDR6 DNAH9 GLI3 TAGLN2 DPM1 POLR1F NREP MYPOP
DCUN1D1 DMWD OGT KIF14 RELT TUFM DPYSL2 AMPD2 DSG2 IFT20 COPS8-DT RGL2 TOMM6 MIR3659 ZNF781 VIL1 TRIB3 AC112220.2 KCTD7 PWWP2A MATCAP2 ENSG00000277524 ENSG00000269139 ANAPC1 FBXW2
RFX8 REXO4 GPHRA ENSG00000261071 ANKRD49 SNX14 C1QL1 WWC2-AS1 NRDC SBNO2 LINC01144 ENSG00000229303 SORD ENSG00000245059 ANKRD18B Z97653.1 AGRN PCK2 DLX1 CCN5 ENSG00000264527 COX5A LOC124900476 ATP5ME NUP62CL
GMEB1 CPT1A SHANK2 DBI ENSG00000255968 STPG2 RNF216 ZCWPW1 MAP2K5-DT PNN FBXO3 MPP3 SLU7 TCP11 ENTPD7 GUCY1A1 ENSG00000254860 EML2-AS1 WHAMM DHPS ZNF625 RPL21P42 TSPAN8 PRR11 PLSCR3
SPHK2 SLC22A31 FOXD3-AS1 ZNF83 RSRC2 PEBP4 ZNF461 LRP8 ZNF503-AS2 ZNF528 AVIL ZNF433 AC090844.2 PREX1 NAV2-AS3 ZNF584 PRNT C1orf210 ENSG00000263063 TBK1 VPS13C MCTP1 DPY19L3-DT ZCCHC14 CEMP1
USP16 THAP9-AS1 SEC61G-DT ENSG00000260156 MIS18BP1 RAMAC BBS9 MCM3AP MRPS18C SLX4IP ENSG00000273674 EPM2AIP1 ENSG00000280139 SELENOS PTPN18 SRRM3 PHLDB2 TLR3 SNORD3D TOPORS KRR1 FBXO31 ENOX2 AC106799.1 PNKD
ENSG00000229931 DNAJC5 LARP6 AL352984.1 TRAF3IP2-AS1 AGBL5 AL137060.3 TRPM4 CNTNAP1 ENSG00000251151 MRPL18 APEX2 RGP1 MCFD2 ZNF799 ENSG00000269961 TAX1BP1-AS1 RN7SL521P CNOT1 KRT7 FZD1 NKAIN2 MPI LYVE1 TNKS2-DT
PPP4R1 MMP13 NR3C2 COX7B AL138885.2 NCBP2-AS1 BCAT1 PTPRS LINC02029 LMO7 STIMATE-MUSTN1 ZNF446 AL139230.1 LSM6 UFD1 ELAC1 CLN8 TOP6BL CWF19L1 NCAM2 ACIN1 TP53TG1 RNY3 ENSG00000236347 STAU2
ENSG00000259685 ATL1 ZC3H15 AC074327.1 RELCH EFHD1 LINC02458 CHI3L2 DPP9 LOC643014 LSM11 NMT1 HOOK2 NDUFC2-KCTD14 GPR160 SNRNP40 KLF4 LOC105372988 ENSG00000260093 ENSG00000273701 MPV17L2 ACVR2B MAF1 INPPL1 AL133215.1
ENSG00000236591 SARNP SCAPER SAP130 TCEA1 DBF4 COG2 ANKZF1 NPC1L1 HIP1 GLT8D2 CCL16 IQCB1 HASPIN RASSF7 BTG1 LINC01960 ZNF576 QPRT TBCK ENSG00000266955 AC083880.1 ENSG00000226133 AC023906.3 ZYG11B
TRIP12 TTLL4 ENSG00000258957 ARHGAP44 ITPR3 DBNDD1 ENSG00000258325 ENSG00000225813 PEX10 FAUP4 B4GALT6 RPS6KA5 ENSG00000278952 RUNX3 ERAP1 SEPTIN7 AC245140.2 CHD2 ALKBH3 SEMA6C ITM2C ABCB10 ENSG00000220804 DENND1C LOC124905119
NR5A2 ENSG00000260870 CLASP2 LMX1B-DT SLC25A36 GPHRB SERTAD4 NECAP2 CPPED1 ARPC2 C8orf33 CT70 NPEPPS STX6 TNFAIP1 AL359710.1 TMEM260 SYT14 TNFRSF10B ENSG00000215158 EIF2S1 ZBTB35 ANO8 ZBTB44 AL139123.1
KIAA0040 CCDC33 FRMD6 AC093911.1 KDSR-DT GFPT2 ATP6V1G2 WAS DENND6B AP3M1 FSIP2 AL049780.2 LINC02889 CTNS SSU72 USP35 SOX1 RN7SKP193 MAP3K11 ENSG00000236008 SLC6A14 CEP120 RNF20 MMP11 HAUS5
LINC01500 TBKBP1 AC091062.1 NFYA RNU1-1 P2RY6 TRAV13-1 RER1 RYR1 SNORD15A IL17RD APOOL SEC24D ARSF KCNK5 SLC29A1 SSR4 ATP5F1B HID1 LARGE1-AS1 KLHL28 AC007114.2 SNRPA1 PRPH ENSG00000237380
ENSG00000244649 MT-ND1 DSN1 MIR5698 FERMT2 ANKRD13C-DT BAG4 AZGP1P1 POMK CORIN LINC00863 PLCD3 FAM151B-DT SMPD2 ABI3BP MST1R AL591222.1 PUF60 EIF4A3 PTS MIR4638 GATA3-AS1 AC092130.1 AL691515.1 AC128709.1
FAM162A BBLN IFI44L MARVELD1 ZNF816-ZNF321P PLRG1 LINC02593 PROC ARID5B ACSF3 ENSG00000254762 VPS26A AIDA CEP135 CEP295NL PDCL3 CD63 MDFIC EXOC3L2 DPY19L2P3 PPIL3 OGFRL1 ERCC6L2-AS1 MEAK7 NSD2
INO80E DYRK1A COG8 CHRM4 TFB2M CEP104 RARS1 OPTN CEP126 USP30 RAET1E-AS1 BCL11B ENTPD5 ARHGEF7 PPP1R16A MTRFR STAU1 EMP3 PHF12 SAT1 DUSP8 ESRP2 ZMYND8 CTXN2 COL18A1-AS2
ROMO1 PPP4R3A SLC27A4 ENSG00000224032 NIFK NOP9 POLR2G NEK7 DTD2 C11orf91 NFAT5 HNRNPK PIP4K2A SPSB3 RSBN1 AC069148.1 TMEM53 IKBIP MFNG SLC12A5 ENSG00000272081 SNHG26 SPATA13 APOE LINC01686
EVPLL LAMTOR2 JARID2-AS1 WBP4 DHDDS CCDC125 SGSM3 POM121L2 AHCYL1 TMEM79 PCDHB2 SLC20A1 AC007991.2 GNG3 PELO-AS1 SRRM2 ARF1 CERS2 NIPA2 ZNF519 SNRPN APRT SYT5 ENSG00000274562 ATP8B3
ENSG00000253543 ABCB9 ABCA1 YKT6 IGF2BP1 MYCN ENSG00000256540 NELL2 ZNF740 CDC20-DT TM9SF2 EIF1B RAB6A TYW3 MAMDC2 RBPJ AP001363.2 GYG1 TMEM41A XPO5 LPIN1 TRAIP TRMT13 SNAP23 FIGN
JOSD1 AL138966.2 RN7SL525P PREPL ENSG00000249249 RLF TVP23C-CDRT4 RAP1GDS1 PTENP1 DCK ENSG00000226386 MINDY2-DT MTCH1 BTG2-DT LZTS2 SIX2 C1S LYPD6B ROBO4 RPS4X GLB1L TUBA4A ARHGEF38 ZBTB2 IL32
PTENP1-AS UHRF1 PVR CUL3 ENSG00000280187 AC004771.3 MLEC VIP MGST2 GPR107 C16orf86 ARID1A KDELR3 ZBTB8B CLTA SAXO1 PRRC2A CIDEC RHOB CRLF3 TRIM6 CYRIB STK3 ACTN1 GALNT14
ANXA2R LINC01979 LETMD1 ENSG00000246596 MYO10 GAS2L1 HPAT5 GGT7 SH3PXD2A-AS1 AC087623.2 MAP2K5 SREBF1 ATG4B ENSG00000234678 MIR130AHG GLIS3 PCDHAC1 PRDM8 HIF1A LARP1B NCDN ST7L HSPBAP1 ENSG00000279393 AL512288.1
ENSG00000257488 LMX1B VPS41 SCYL3 AZI2 CCDC85C TCF7 CIAO3 RYR3 GATM NIPAL1 DYRK4 ADAP1 ZNF146 SEC24A SETMAR SETBP1 TTLL1 BRD7 NELFB KCNQ3 EEA1 AC092279.1 KAT8 TMEM25
SQSTM1 CABCOCO1 EOLA1-DT SLC39A10 TRNP1 PYGB ALOX5AP ZNF532 SUGT1 FUZ NFE2L1-DT HMGN1 LOC101928893 DCP1A MARCHF4 TOGARAM2 RAPGEF5 PPP1R37 PEX12 CST5 ADGRV1 CLCC1 RITA1 AC092171.4 CLDN12
AC009318.2 RDH13 MPC1 CCNJL ZNF354A OR8B6P ENSG00000260774 ZIC2 AC017053.1 LOC101929488 MAP4K1 ARTN USP28 ENSG00000251366 SMIM10L1 PSMD13 SIPA1L3 EPS15 MT-TF LCA5L KIF2A MTMR10 ATP6V1C1 STARD4 MIR302CHG
ENSG00000247699 RPS7 PNPT1 ZNF34 SGK2 ENSG00000264300 ENSG00000223791 NET1 ENSG00000261054 ENSG00000249738 ATPAF2 RHOU KLHL42 CFDP1 DSP ENSG00000267416 HIVEP2 STXBP1 ENSG00000258311 CLDN14-AS1 ROM1 RBM5 PTTG1IP LINC00941 PRRT1B
AC004832.5 AC005614.1 C2orf15 CLNS1A ENSG00000271430 ENSG00000279852 STIM2 NFATC2 FTSJ3 AQP8 EPAS1 ULK4 BPIFB1 RGS14 TEX14BP AP1S1 PTGES2-DT RASSF1 ARHGEF2-AS1 CHRNA5 C4BPB DRG2 SPINDOC ENSG00000213234 ZMAT3
XPO1 AC083836.1 HAGHL FBXW8 NDUFAF4 TIMM17B UBE2C LITAF HSPA4L PLCXD2 XRCC2 YTHDC2 PPIAP68 AC107884.2 ENSG00000267905 PRRG4 ENSG00000262481 RB1 ENSG00000254233 ENSG00000141858 ACSS2 SMAD3 ENSG00000223575 PTCD1 GZMK
Z97192.1 ANXA5 MIR5696 MIR4449 ENSG00000250398 WBP1 LRRC14 CT62 NLE1 MIR203A RNF213-AS1 MAP3K14 TIRAP OCEL1 NR4A1 SACK1F DIS3L2 SETD3 MIR3142 LOC124900399 ENSG00000267334 LCN8 AC135050.5 ZNF496 TP53INP2
CD9 PSMD8 ANO10 CTC1 ENSG00000261553 LINC00216 EFEMP2 GNG7 ENSG00000276386 SFSWAP CHD4 TOB1 DOP1A ADAMTS6 PSMD7-DT LOC124906551 LOC107986822 CDC42BPG ACSL5 H1-10 LOC101928782 LINC01273 MIR1915HG FHL2 DNAJC6
PTPRH SNHG31 EPB41L2 SFT2D1 TUBB2B ENSG00000226819 ENSG00000235151 SLC25A45 POU4F1 MTR MCCC2 PHF1 USP31 ASIC2 SFXN5 LOC105370947 PHKA2 RIN1 ENSG00000176654 ENSG00000256500 TSNAX-DISC1 ENSG00000205622 ENSG00000256742 AL356309.1 PLSCR1
AC022306.2 TMEM203 CNP MYO1D AC007601.2 PLXNA2 NEK8 ANKRD44 LYPLA2 TMPRSS6 ANKRD36B CHCHD2 TCF24 ESAM-AS1 EPS15L1 KNTC1 GOLGA8A PIGO AC009065.7 FAM222A-AS1 RAD54L AC093732.1 CORO1B AKAP6 TRCR1
PDCD11 FADD RFX5 ACP5 EDAR LSP1 DOK4 MRPL12 ARHGAP31 MIR4674 MIR1302-3 ID3 RN7SL621P ENSG00000246898 PIGK NPR1 DCAF12L2 HNRNPF ENSG00000272921 ZNF646 ZDHHC13 PDCD6IP GRIK4 MT-ND3 AP002761.2
MRPL28 KRTAP2-4 ENSG00000259275 HES6 SNHG18 CEP290 CENPL BAG3 PFDN4 MTND6P7 CREM TMEM97 AC010504.1 LIMCH1 DECR1 HCP5 PUS1 ENSG00000260498 LZIC TMEM198B AL359764.1 NGRN COA4 ZNF396 TMED6
ENSG00000258671 UNC93A PTOV1 SHH GUCA2A AC242426.2 FASTKD1 ENSG00000271609 NDRG4 TENT5A ADGRL2 DDX41 AC006357.1 ZNF484 FBXO24 ACYP2 SEC62 ATP6V1G2-DDX39B DEPP1 ZNF431 ORC6 ARFGAP1 PROSER3 MGAT4B MXI1
BAALC RPS25 MYL6B-AS1 ENSG00000124224 ADNP2 PRR14L MRPS23 MYCBP2 INTS15 NANP SDCBP2 NUP153 SCG3 EMILIN2 TBC1D23 RPL21P122 FBF1 AANAT EIF2S2 PXK ENSG00000237945 UBE2O ZNF318 GPI PALLD
ANKEF1 LOC100505985 EEF1A1P25 YBEY AC011363.1 CCDC92B ASTN2 IGSF11 GSTCD CLN5 AC004895.1 ENSG00000224312 TEX14 CHST15 SLC25A20 AL161668.1 TMEM198 ENSG00000268750 CDYL ENSG00000263146 TAPBP GSTM4 TAPT1 AC010907.2 CCDC86P2
CYP8B1 SLC39A4 MATN2 WDR11 EGR1 REEP1 FUCA2 NPHP3-AS1 AC009093.6 ENSG00000228393 ENSG00000256725 ENSG00000233937 ENSG00000260537 NFE2L1 IPPK NBEAL2 TAFA5 ELMO1 SDHAF2 PARAIL LINC01465 TEX15 TBC1D9 GABRA2 TRAPPC5
MSX1 AP000640.1 SCARNA2 YWHAZ MIR591 FAM184A DAB2IP ENSG00000267986 POU6F1 ENSG00000215221 ENSG00000264057 LRFN4 SEC61A2 MIR1302-8 TBX20 BBC3 FKTN-AS1 ZC3H18 PRDM16-DT ENSG00000270419 ENSG00000267858 DNAAF1 CTNNA2 NDUFB5 TRAF5
MYL3 ACVR2B-AS1 RPL18A PRPF38A ECPAS NUP210 MOCS3 TGFBRAP1 RNA5SP40 BMP2K IFIT3 TUT1 DESI1 ATP5MC2 ENSG00000270896 STIM2-AS1 MLLT6 MIR4664 EPO RNF111 SAP18 PDZK1 ZNF738 GEMIN5 ATP7A
ECE1-AS1 TREH AC016773.1 SATB1 AJUBA ENSG00000182621 TFR2 LINC01844 GVQW3 ZBTB37 DPCD EPS8L1 NOP58 AATF COQ2 MTTP ANGPTL8 SEPSECS MIR148A COPB2 EEF1AKMT1 RRS1-DT CYBC1 ORC2 RPL7P44
SENP6 CCDC144NL EFNB1 MKKS TRIM29 SERPINB1 APPL1 SLC3A2 MRGBP ENSG00000187534 ENSG00000273084 NCALD ENSG00000278013 ACSL1 ENSG00000274154 MOB3B MTMR1 FOXA3 KLB FPGS BCL2L13 ENSG00000178734 TRMT112 IFRD2 AP005137.2
PPP1R13B-DT ENSG00000255104 C11orf97 AL139412.1 DENND6A-DT PSAP BIRC2 SLC16A2 DPP3 ENSG00000262302 MCF2L SLC12A9 ENSG00000267658 MYH11 TNKS YJU2 SLC38A7 GSS TMED7 TTC28 BICD1 CSNK2A1 TDP2 CFAP57 ENSG00000225981
ENSG00000254791 POLG2 ZFHX3 CLEC16A SNRPB SIRT6 YRDC PLEKHA3 SORBS2 MAGEH1 H3P3 SMARCAD1 RNU4ATAC H2BC15 ALDH5A1 PELP1-DT DDHD1 PIGG ENSG00000228750 MTA3 ENSG00000253133 IDH1-AS1 ABCG1 ENSG00000229609 AC099786.3
LRP4-AS1 CEP295 AP4B1 KCNJ6 ENSG00000197099 TRIM69 ASF1B PEX6 COQ8A DNAJA3 NECTIN2 HOXA4 RDH11 ALOX12P2 SH3BGRL2 MISFA GSTZ1 ENSG00000271399 LOC100507250 FAHD2A C9orf47 SART1 PPP1R12B ADAMTS3 C19orf38
RHPN1 SOCS3-DT ENSG00000282870 CNKSR2 SLC35C1 ENSG00000235494 AC034102.3 OTULINL CIP2A MVD RPL7AP74 DNAAF4-CCPG1 HTRA1 GCAT SMG1P1 FOSL1 NOXO1 H2AC20 PDCD2L TREX1 ZNF250 MLNR OPLAH PSMA7 TMEM41B
C1orf35 LINC02280 AGPAT3 SLC44A3 SNRPC C19orf12 AL645941.1 EBNA1BP2 SRR ZFP69B STN1 AC067930.1 ACOT11 SHC3 LOC283299 KLHDC1 GLUD1P2 TSEN34 ENSG00000279423 SCPEP1 IQCK LIPA ALMS1P1 HMGXB4 ANKRD13A
AL355803.1 LCP2 ENSG00000257319 TMEM69 ARL2-SNX15 SAMD4A ENSG00000246982 FRAS1 OSGEPL1 SEC14L2 THAP4 RNF185 CCPG1 P3H3 NSMAF ARL5B UTP20 VCL CD164 ENSG00000213355 SMCR8 RNU5D-1 NSUN5 EPB41L3 GPNMB
ZNF182 TMEM106C NIBAN1 DNAJB2 RNF138 LINC02725 DNAJC3 AC103564.1 SEL1L2 AC104695.4 CLDN16 ESYT2 CIPC FAM24B KBTBD8 PLPPR2 TSNAXIP1 ENSG00000255139 AP001269.4 DDX55 LIN54 ENSG00000260404 RDX LRBA HSPA8
ENSG00000279993 ZNF235 PRDM14 ENSG00000227946 ZNF805 RPL32 CDX1 LINC00670 MAP2K2 PCGF5 LINC01864 ACVR1B XRCC6 FAM156A NAA50P2 BBX CASP6 LTN1 CRACR2A MYD88 UNC45A PDE4DIPP6 CLPTM1 H2BC21 DET1
SLC5A2 PSME4 ENSG00000249599 UMPS PXT1 CDIN1 AP001107.2 CENPBD1P SLFN5 SMG6 ZRANB2-DT ENSG00000273724 ZNF875 INTS2 HCG20 NFE2L2 ARHGAP45 AP003068.1 HRC GASK1B LOC100420879 KAT5 ANKRD37 AC004156.1 SDSL
KIF13A AP005202.1 ENSG00000234535 CDS2 GNMT EOGT C14orf132 SLC25A42 PIGN ENSG00000240050 VWCE PRODH2 FHOD1 ENSG00000272662 GPD1 MAML1 AC132872.1 NAPSA CREB3L1 GJD4 ENSG00000249763 ZFC3H1 DYRK3 ADAMTS18 SPECC1L
OSGIN1 SLC35A5 ENSG00000251550 KRT8 FAAH IFRD1 EHD1 EPHA1 ENSG00000279093 SCAT1 MBTD1 KIFC3 LRRC9 SYNE4 AC093620.1 GADD45G CLN6 IGLV6-57 BCAR1 RPS7P1 NCSTN SPCS3-AS1 CHN1 AL356441.1 PCDH10
RPL10P15 DCAF4 CCBE1 GAD1 PCDHB13 SALL2 NTAQ1 CTTNBP2NL ENSG00000172014 C2CD4C ENSG00000247199 ENSG00000253535 PSMB6 TMEM219 LINC00484 NUTF2 TMTC3 LOC105370777 WDPCP CRISPLD2 AC022098.2 RAB35 SDCCAG8 MIR3193 GATD1
RAB34 ETF1 LINC03146 ZSCAN20 SRSF3 ODF2 CCDC116 ZC2HC1B LRRN1 METTL16 MAP7D1 ENSG00000275161 ENSG00000259053 ZNF830 AC079336.1 CABIN1 PGR IL6R SNRNP200 ENSG00000232208 NPSR1-AS1 SERINC4 ATF3 LCA5 ENSG00000248092
LINC01159 VSIG10L CDC14B UBAP2L IKZF4 PRELID3B CIMIP7 ARHGDIA NAA20 ENSG00000263958 ENSG00000230641 TOMM5 SPRYD3 ZNF441 ENSG00000213172 NOTCH1 AL807752.2 GNA13 ST6GALNAC6 FBXW7-AS1 TBC1D8-AS1 INSR ABCC6P1 GXYLT2 COLCA1
FBXO44 TSTD2 ANAPC4 KDM1A AC022509.3 FOXM1 RASGRP1 NTHL1 ZMIZ1-AS1 LYSET TMEM143 ENSG00000237854 HNRNPA3P7 TRADD RPL37 ZFP90 GNB4 PLEKHA6 NDUFB4 BX284668.6 ENSG00000260328 VCP NUBP2 HMGA1 SEMA3C
PLIN2 NEDD4 NIPA1 ELN-AS1 MIR3124 FLJ33534 POMGNT2 SRPK1 ANAPC2 RPS11 RFNG DHCR24 MCAT GRHL1 PLD2 NPHP3-ACAD11 THTPA LOXL4 OGFR LGALS7B ST13 NOL7 RMND1 CDNF AC025034.1
CC2D1B MRPL36 TRMT10B MROH5 AC091053.2 GFUS AC073896.4 NARF MED13L SYT12 OFD1 MLF1-DT MDH2 ENSG00000230555 A1BG GAS1RR ENSG00000196295 ENSG00000228323 ENSG00000230201 CD37 UGT1A1 TFDP1 ARRDC1-AS1 JMJD1C-AS1 TERC
SEZ6L PARP9 ENSG00000259774 PPL AMACR PTGR3 MIR1538 NGLY1 ABCC6P2 ENSG00000235944 MKLN1-AS APOA2 PSMB8 ABCD1 ENSG00000249262 CLDN7 ENSG00000259474 MGRN1 FAR1 FZD7 REG1B FZD4-DT ZNF69 CCDC6 INIP
AC007375.3 MIB2 PRR5 LAMTOR5 ENSG00000234336 SLC22A7 AC091564.2 TICAM2 FAM76B SP7 ENSG00000231793 B3GAT3 RGMB MAT2B PLK4 ZCCHC8 RALA PTGR1 ADGRG6 C8orf76 VWDE RPP40 POP7 SUGP1 TTC7B-AS1
WT1 STIM1-AS1 ZCWPW2 CENPN CLDN15 ENSG00000261130 LRRC23 TMEM30A-DT MIR6745 C8B LOC101928965 PHYHIP FBXL16 NTAN1 LINC01902 H6PD FLVCR2 PYCR2 RPS23 MIOS ABCA2 RASGRF1 VIRMA S100A13 TBX15
CERS6 AC016831.1 MASP2 NEK4P2 TRAPPC9 H4C12 ACP1 PER2 RBM24 MRPL10 C9orf163 CRTC3 CAPN15 ZBTB5 TPRA1 ENSG00000185168 ENSG00000230337 PLAAT3 ENSG00000229906 AC020558.1 CORO7-PAM16 NHERF1 EMC8 VSIG10 HSPA12A-AS1
ITPRIP H1-5 MIR4519 RAB3IP FN3KRP CCDC169 UTP3 FBN1 AP000944.1 ENSG00000258778 ONECUT2 AKAP7 ITIH3 RNU2-63P UBXN2A INPP5F AL161938.1 PAAF1 LRRN3 CRYZL2P UGT2B4 MSH6 CYP51A1 FKBP1B HTR7
E2F3 TPRG1L SPAG9 ENSG00000253257 ENSG00000279930 PXN IGFBP4 MINDY1 ADCYAP1R1 IST1 NAGLU PPP1R15A PGLYRP2 TMEM123-DT FAM193A RAB17 GMFG NUDT17 BLVRA SMG7-AS1 KAZN DAPK2 HDHD3 TMEM50A SLC14A2
RFX5-AS1 DNAJC7 TLK2P2 CYP26A1 SNAP25-AS1 AXIN1 DHDH TTN TRIB2 ENSG00000248740 ERGIC2 ITIH1 B3GLCT ENSG00000279781 PLCB3 TBXAS1 NBN ZNF804B COQ9 UBFD1 HNMT NF2 RHBDF2 DNAJA2-DT ENSG00000228903
TCAF1 AIG1 EEIG2 PTRH1 COIL AL161772.1 MIR6081 ENSG00000176933 CHMP6 ENSG00000259164 PPM1N PSMA3 LOC100420647 ENSG00000281126 MPDU1 NHLRC2 AL160035.1 USP6NL ENSG00000255790 DIAPH3 UBE2S COQ3 STX1A PHF19 AL162274.1
PLXNC1 ZNF10 SCMH1-DT BRSK1 RARG CTDNEP1 ZNF283 YPEL3 LBHD1 DAGLB AP001781.1 XPNPEP1 DLX5 LINC02841 ENSG00000271200 AC104662.2 ENSG00000225640 AC008147.1 AC020931.1 LOC124901861 ADGRA3P1 AL359317.1 CD274 RPL32P30 MEF2D
GSDMC TES OPA3 HBEGF ENSG00000263219 STAM2 AKT1 SERTAD2 RPA3 GPHN ZNF91 RNPC3-DT GLS ENSG00000249572 H2AC10P RNU6-287P RBM15B ZNF436-AS1 AC055717.2 ELMO1-AS1 RNF150 ENSG00000268870 KLF14 IGLV3-32 CEBPA
DDX6 UICLM LRWD1 ENSG00000260657 PELI1 REPIN1 RIMS4 ENSG00000270252 H2BC12 CCDC14 SNORA78 ENSG00000247844 RFESD ENSG00000253852 MARCHF9 AC005529.1 GNPTG TRIM39 ACY1 ENSG00000225138 AC015912.3 PHF21A SMYD5 AC104985.2 AC108134.2
RPRD1A WDR18 CTH DPY19L4 MNS1 CRTC2 FLYWCH2 RRP7BP TM7SF3 CSNK1G1 BBS7-DT HELZ2 C1GALT1C1L ZNF852 SNHG19 ENSG00000175170 MAD1L1 RPL7P30 FLOT1 TYRO3 LYPD5 NES LURAP1L-AS1 PITX3 C1orf174
GPA33 IBTK RP2 AC034232.2 SNORD12C CTDSP1 ZSCAN26 PIK3CD-AS2 AP001437.1 DGKD POU2AF3 SF3B1 COSMOC MAP3K10 TSG101 CES3 CACHD1 KLF15 COPS7B FAM86MP ZNHIT2 SLC6A8 ANKRD11-AS2 STK40 PRH1-PRR4
CEP192 MSI2 RBFA LINC00886 ANGEL1 CCNJ UBE2A DPP4 GATAD1 METTL2A AC099811.5 RIBC1 ZNF703 CHD1 CNOT9 SLC16A7 NDUFAF3 CD2AP CEP76 PAOX PRDX4 AMFR ABCA4 HAGH AC090360.1
ZNF879 AL117378.2 FUT8 RPL34-DT PUS7L LYPLAL1-DT VPS35 WNT3 ENSG00000179362 KDM2B ENSG00000273961 FAHD2B TUFT1 DCHS2 RTCB MDM4 SUMO1 ANKRD24 IBA57-DT COPB1 UBE2I-AS1 CCDC34 SCN3B TNS1-AS1 RNVU1-31
TMEM169 E2F4 MAEL ENSG00000249141 ENSG00000272410 ENSG00000257648 MAGOH-DT EYA3 FPGT-TNNI3K ZNF281 MON2 AURKAIP1 IRAK4 TEN1-CDK3 CARMIL2 BCR HTR5A RNF11 ZNF541 ADARB1 EAPP SKA2 ENSG00000224321 SLC29A3 TMEM63B
RPS20P28 ENSG00000151067 ENSG00000273596 FBXL13 ATP13A3 PIGW SGCE RHPN2 NFKB1 RXFP4 ZNF326 FOXJ1 SMG5 CUX2 SAXO2 ENSG00000258941 NDUFA11 HK1 ZNF284 DENR LRAT MT-TK AZGP1P2 DHX36 RAB1A
TMEM250 CELF4 KLC2 SLC13A5 CAPN9-AS1 C2orf72 PLG ASAP1 PTPDC1 PCNT C15orf40 COL6A4P1 GDF3 ALG5 PRKRA FRG1CP TTC39B LINC00954 Z93930.3 EXD1 ENSG00000166530 PNMA8A AP002439.1 SLIT3 PLBD2
LOC124908064 ARFGEF2 RAB30 NAA15 MTMR12 CIMIP2C LOC124904917 SMC1A ITGAL NISCH LINC02247 CCDC197 RPGRIP1 ARHGAP33 CCAR2 GPR132 ENSG00000226900 PPT1 ENSG00000214369 GSTA4 ANPEP UBAC1 PGAP2 ANKMY1 ARMH1
LOC105369147 NRF1 TCF4 CAPN1-AS1 ENSG00000257649 TRIM50 ITGA3 CCDC88C-DT MIRLET7I TPM3 ENSG00000237298 MFF CCDC183 SCIRT AC006058.3 TRGV9 CAT ITGA9-AS1 PPP2R3B MTCO3P38 ENSG00000279036 POMT2 CEP89 TSC22D4 PIM1
NOVA1-DT CES2 CCDC74A ENSG00000230310 AC087388.1 CHD9 OXNAD1 CNDP2 TEAD3 BRICD5 ZNF816 EHMT2 MMS19 DELEC1 AL354811.1 HPS1 C6 HCG15 PMS2P3 ACOXL MIR4434 TMOD1 SMIM30 HEATR1 HEXB
ENSG00000224988 EFCAB14 HPS6 PDP1 LRRC32-AS1 PI4K2B DNAJC17 ENSG00000233044 ENSG00000273009 PPIC CTXND1 CARS2 GTF2B GPR153 AC103925.1 FECH LMNB2 PSKH2 GLIS1 SLC25A15 LYRM9 ATRN PRKG1-AS1 BBS12 NPRL2
CEP20 MXD4 RPL37P14 NEDD9 MLYCD TIMM10 ENSG00000251079 ELOA-AS1 CREB5 SLC75A1 LINC03098 AL513314.1 PPP2R1A DCUN1D5 ENSG00000184068 ZNF540 GLCCI1 XPO7 ENSG00000250222 SPRR1B ACTG1 AC005746.2 CIC PPP1R13B SNORA74D
ISOC1 RAB8B YPEL3-DT DCPH1 AC117394.2 THBS1 USP48 C2CD5 SLC9D1 MAHAC SYT1 AARS2 ATIC PIEZO1 TRIM45 RBM41 TCF3 GLIS2-AS1 MIR181A2HG CEMIP OSBPL3 AC011495.3 MTERF4 ERO1B ENSG00000228956
GAS2L3 RNU6-237P ENSG00000256073 HS1BP3-IT1 CYB561 LOC105372558 LOC124902860 IL7R ZMIZ2 HPN GLIPR1 SLC4A11 TAF12 PQBP1 AC018521.2 NXPH3 HMG20B TMX3 CBFA2T3 MRPL57P3 FTSJ1 TDRKH POU3F1 MIR17HG C4orf51
MTCO3P12 PREB RBM23 NAT10 PDZD8 SNRNP25 CORO7 ELL2P3 MANEA-DT TMEM121B FAH RHOJ LOC93429 HSD17B10 RNASEK-C17orf49 NUMBL SPMIP4 KSR2 TAF1A ABHD8 ENSG00000184220 VTI1B FAM168B BLTP3B ESPL1
TRIM33 SMARCD3 RIC1 ENSG00000159216 ALDH1L1-AS2 LPAR6 C8A APTX ENSG00000255992 GTF2IRD1P1 ZGPAT TMTC4 POLQ ENSG00000270562 SIX5 ENSG00000168630 TIMP1 UPP2 MEF2C-AS2 PTCH2 HADHB AC005786.2 TRMT61B LIG1 PAK1
MC5R AC005540.1 AC087289.2 VPS45 KLF11 WRNIP1 GPRC5D-AS1 ENSG00000236514 DYNC1H1 ITGB3BP PUM1 ROR2 UBIAD1 ST20-MTHFS TIPE3 BEX4 TRIP11 SLC20A2 EPB41L5 XPNPEP3 MRTO4 TEX264 AC009570.1 MEIS2 AC010735.2
STAT1 RIMS2 PDF PPP1R14B TKFC RUFY3 STUB1-DT IL9RP4 AC134772.1 PDE4C PAK2 MFF-DT THOC3 EXOC7 ENSG00000249661 MED28-DT MRPS34 AP003119.1 ABCF1 TMPRSS9 SLC37A2 MCM3AP-AS1 NAA35 ENSG00000226604 USP46-DT
ADCY7 ZNF516-DT CARM1 TM4SF19-AS1 PTBP2 TOM1 ENSG00000283580 ENSG00000256843 ENSG00000249421 GTPBP8 ENSG00000231566 ZCRB1 CD55 PCGF2 FGFR4 RFFL SLC25A48 ARG1 MIA2 RBM25 PRH1 ZC3H7A MSL1 PTPN21 CMTM7
NEMF CFAP99 VANGL1 CSTF3 ACADM BHLHE41 CACNG8 SNHG4 DDX59-AS1 NBR2 NCK2 PNRC2 KCTD19 IGF2BP2 CABLES1 CRACDL EFCAB7 ENSG00000280717 RN7SKP235 AL078581.3 AC025271.3 RAET1K TTLL7 RRAS LENG8
ENSG00000256632 WDR37 URB1 TBC1D5 POLG ENSG00000230952 LINC02139 ALG1L1P UBE2Q2P11 EXOSC4 COG4 UCA1 AC008592.2 PPP1R18 ENSG00000233825 RNF146 SERAC1 LOC102723544 CAMTA2 ZNF491 ZNF512 EFR3A RPL5P24 NRG1 PUDP
